# ckii

Organism: Homo sapiens
Source: Harmonizome dataset GeneRIF Biological Term Annotations
Set type: biological term
Association: gene-biological term associations from literature-supported statements describing functions of genes
Measurement: association by literature curation

Genes (16):
- SIRT1 (sirtuin 1)
- CHEK1 (checkpoint kinase 1)
- TARDBP (TAR DNA binding protein)
- SNCA (synuclein alpha)
- SNCAIP (synuclein alpha interacting protein)
- NFKBIA (NFKB inhibitor alpha)
- CDKN1A (cyclin dependent kinase inhibitor 1A)
- TP53 (tumor protein p53)
- RNF7 (ring finger protein 7)
- CSNK2B (casein kinase 2 beta)
- CDC27 (cell division cycle 27)
- PIK3CA (phosphatidylinositol-4,5-bisphosphate 3-kinase catalytic subunit alpha)
- CSNK2A1 (casein kinase 2 alpha 1)
- PTEN (phosphatase and tensin homolog)
- CDKN1B (cyclin dependent kinase inhibitor 1B)
- BRD3 (bromodomain containing 3)
